Organism: Homo sapiens
Source: DisGeNET, all sources
Class: Disease or Syndrome

Score 0.3 or more (1):
- ZSWIM6 (zinc finger SWIM-type containing 6)

Score below 0.1, mostly text-mined (103):
CTSS, TNF, IL17A, ARR3, BCL2, CASR, CXADR, F5, HBA2, HBG1, IDH1, IL5, IL10, MEFV, MMP3, PRKAR1A, SPG7, STAT3, TP53, VCAM1, NR1I3, TRIM13, TNFSF13B, CXADRP1, ABL1,
ALB, AQP8, FASLG, AQP5, AQP9, BCR, CFB, BMP6, CD34, CD40, CD40LG, CCR3, CCR5, CRP, CSF2, CSF3, CTLA4, ACE, DECR1, ERG, ESR1, F2, F2RL1, FANCB, GLO1,
CXCR3, HBA1, HBB, HBG2, ICAM1, IFNG, IL1B, IL4, CXCL8, IL13, IL15, IDO1, ITGB2, LBR, MDK, MIF, CXCL9, MMP2, MMP9, MPO, MTHFR, MUC1, NCAM1, PC, PLS3,
PMCH, PTN, PTPN6, RAD23B, RBP4, CX3CL1, SELE, SLC6A4, TFPI, TGFB1, THBD, TLR3, CDR3, TNFSF13, ADIPOQ, CXCL13, HPSE, PUF60, FLVCR1, NELFCD, DYM, TSPYL2, VTCN1, GDF6, MIR10B,
MIR155, MIR495, ERVW-4

Disease: Sweet Syndrome
UMLS: C0085077
